hyperhomocysteinemia
Homo sapiens, Rat Genome Database disease ontology annotations

An amino acid metabolic disorder that involves an abnormally large level of homocysteine in the blood.

Identifier: DOID:9279
Synonyms: homocysteinemia; homocysteine, total plasma, elevated; hyperhomocysteinaemia; hyperhomocysteinemias
Parent terms: is a Vitamin B Deficiency; is a Malabsorption Syndromes; is a amino acid metabolic disorder
Child terms with annotated genes: cystathioninuria (1); homocystinuria (20)
Evidence codes: EXP inferred from experiment; IAGP association of genotype and phenotype; IEP expression pattern; ISO sequence orthology; ISS sequence or structural similarity

Genes annotated directly (40):
- GRIN2B (glutamate ionotropic receptor NMDA type subunit 2B): treatment, ISO PMID:25457025
- CBS (cystathionine beta-synthase): EXP from CTD PMID:17292331; ISO PMID:16636197; ISS from MouseDO | susceptibility, IAGP PMID:10704624
- F10 (coagulation factor X): treatment, ISO PMID:16046705
- AHCY (adenosylhomocysteinase): ISO PMID:12208805
- G6PD (glucose-6-phosphate dehydrogenase): ISO PMID:21717134
- F2 (coagulation factor II, thrombin): treatment, ISO PMID:16046705
- ICAM1 (intercellular adhesion molecule 1): ISO PMID:20871618
- ECE1 (endothelin converting enzyme 1): ISO PMID:19371338
- F12 (coagulation factor XII): treatment, ISO PMID:16046705
- DYRK1A (dual specificity tyrosine phosphorylation regulated kinase 1A): ISO PMID:19906449
- EDNRA (endothelin receptor type A): ISO PMID:19371338
- GPX1 (glutathione peroxidase 1): treatment, ISO PMID:24563435
- CXCL1 (C-X-C motif chemokine ligand 1): IEP PMID:11950713
- SOD2 (superoxide dismutase 2): treatment, ISO PMID:24563435
- MTHFR (methylenetetrahydrofolate reductase): EXP from CTD PMID:10459572; IAGP PMID:10679944 | treatment, IAGP PMID:12471611
- NPPB (natriuretic peptide B): ISO PMID:17303690
- GRIN2A (glutamate ionotropic receptor NMDA type subunit 2A): treatment, ISO PMID:25457025
- PYCARD (PYD and CARD domain containing): EXP from CTD PMID:22647887
- NPHS1 (NPHS1 adhesion molecule, nephrin): EXP from CTD PMID:20116427
- PON1 (paraoxonase 1): EXP from CTD PMID:17292331
- TNF (tumor necrosis factor): EXP from CTD PMID:12615666
- TIMP1 (TIMP metallopeptidase inhibitor 1): treatment, ISO PMID:24739303
- MTR (5-methyltetrahydrofolate-homocysteine methyltransferase): IAGP PMID:12068375
- IL1B (interleukin 1 beta): ISO PMID:22647887
- CASP1 (caspase 1): EXP from CTD PMID:22647887
- GRIA1 (glutamate ionotropic receptor AMPA type subunit 1): treatment, ISO PMID:25457025
- GNMT (glycine N-methyltransferase): EXP from CTD PMID:16317120
- APOE (apolipoprotein E): treatment, ISO PMID:22762542
- NGF (nerve growth factor): ISO PMID:21044172
- MMP9 (matrix metallopeptidase 9): treatment, ISO PMID:24739303
- SLC46A1 (solute carrier family 46 member 1): EXP from CTD PMID:19204075
- ATP1A1 (ATPase Na+/K+ transporting subunit alpha 1): ISO PMID:23467881
- F8 (coagulation factor VIII): ISO PMID:16046705
- CXCL5 (C-X-C motif chemokine ligand 5): IEP PMID:11950713
- ATP1A2 (ATPase Na+/K+ transporting subunit alpha 2): ISO PMID:23467881
- AGT (angiotensinogen): EXP from CTD PMID:24386282
- BCHE (butyrylcholinesterase): ISO PMID:16442260
- DES (desmin): EXP from CTD PMID:20116427
- CCL2 (C-C motif chemokine ligand 2): ISO PMID:17977907
- MTRR (5-methyltetrahydrofolate-homocysteine methyltransferase reductase): EXP from CTD PMID:16575899

Further genes annotated to more specific terms (17):
TBCE, FBN1, HCFC1, KRTAP10-1, SNRNP200, PKHD1, POLG, PER3, MMADHC, CTH, PRDX1, THAP11, GFAP, ABCD4, TSEN54, MMACHC, LMBRD1
